# gga-miR-12245-5p

Organism: Gallus gallus
Source: miRDB v6.0
Method: targets predicted by MirTarget, scored from 50 to 100; a score above 80 is most likely real

Predicted targets, score 80 to 90 (4):
MARK1, SSH2, C20orf96, PI4KB

Predicted targets, score 90 to 100 (1):
KIF1A

Transcript models since retired from RefSeq, score 80 or more (11):
XM_015277092, XM_015283900, XM_015277093, XM_015277094, XM_015283899, XM_015277095, XM_015298224, XM_015277098, XM_015296103, XM_015277096, XM_015273207
